Organism: Sus scrofa
Source: Gene Ontology annotations
Aspect: biological process
Evidence codes: IBA biological aspect of ancestor; IEA electronic annotation

Genes annotated directly (5):
- PAX4 (paired box 4): involved in, IBA; IEA
- PDX1 (pancreatic and duodenal homeobox 1): involved in, IBA; IEA
- RFX6 (regulatory factor X6): involved in, IEA
- MNX1 (motor neuron and pancreas homeobox 1): involved in, IBA
- INSM1 (INSM transcriptional repressor 1): involved in, IEA

Further genes annotated to more specific terms (5):
RFX3, BMP6, CDK6, DLL1, CDH2

GO term: type B pancreatic cell differentiation
The process in which relatively unspecialized cells acquire specialized structural and/or functional features of a type B pancreatic cell. A type B pancreatic cell is a cell located towards center of the islets of Langerhans that secretes insulin.
Identifier: GO:0003309
Synonyms: pancreatic B cell differentiation; pancreatic beta cell differentiation
Parent terms: is a enteroendocrine cell differentiation; part of endocrine pancreas development
Child terms with annotated genes: type B pancreatic cell development (5)
